Norovirus Hu/GII/BG1C0004/2010/BGD RNA-directed RNA polymerase (gene: POL)
Homo sapiens, Enrichr library Virus-Host PPI P-HIPSTer 2020

Set type: human proteins that interact, or are predicted to interact, with a virus or viral protein
Resource: http://phipster.org/

Genes (10):
YWHAB, YWHAH, MYL9, YWHAZ, YWHAQ, MYL12B, YWHAG, MYL12A, SFN, YWHAE
